inclusion body myopathy with early-onset Paget disease of bone with or without frontotemporal dementia 2
Rattus norvegicus, Alliance of Genome Resources disease annotations

An inclusion body myopathy with Paget disease of bone and frontotemporal dementia that has material basis in heterozygous mutation in HNRPA2B1 on 7p15.2.

Identifier: DOID:0111384
Synonyms: IBMPFD2; Inclusion Body Myopathy with Early-Onset Paget Disease with or without Frontotemporal Dementia 2; MSP2; multisystem proteinopathy 2
Parent terms: is a autosomal dominant disease; is a inclusion body myopathy with Paget disease of bone and frontotemporal dementia
Evidence codes: IEA electronic annotation

Associated genes (1):
- Hnrnpa2b1 (heterogeneous nuclear ribonucleoprotein A2/B1): implicated via orthology, IEA based on HNRNPA2B1 (Hsa)
